GO term: cellobiose glucosidase activity
Species: Homo sapiens
Database: Gene Ontology annotations
Description: Catalysis of the reaction: D-cellobiose + H2O = 2 D-glucose.
Identifier: GO:0080079
Synonyms: cellobiose glucohydrolase activity; D-cellobiose glucosidase activity
Parent terms: is a beta-glucosidase activity
Aspect: molecular function
Evidence codes: EXP inferred from experiment; IEA electronic annotation

Genes annotated directly (1):
- LCT (lactase): enables, EXP PMID:3929764; IEA
